Organism: Homo sapiens
Source: Enrichr library TargetScan microRNA 2017
Set type: predicted targets of a microRNA
Resource: http://www.targetscan.org/

Genes (287):
ABHD2 ACSL6 ADAMTS9 AKT1 AMZ1 ANKRD40 ANXA6 APBA1 ARF1 ATCAY ATG2B ATP11AUN ATP13A3 ATP1A2 ATXN7L3 B3GALNT1 B3GALT6 BBX BCL9 BNIP3 BOLL BPHL BTRC C11orf96 C19orf53
C8orf34 CALML4 CAMK2N2 CAPN5 CCNY CD44 CD47 CDH6 CDR2 CEACAM1 CEP112 CEP41 CFAP263 CHL1 CIRBP CLIP2 CLMN CLYBL CNKSR3 CNTFR CPSF6 CREBRF CREBZF CRLS1 CSGALNACT1
CUX2 CYB5R5 DAP DBT DCBLD1 DENND10 DICER1 DIDO1 DIRAS3 DLAT DLEU7 DLGAP1 DLGAP2 DNAJC21 DNAJC24 DSN1 EBF3 EHMT1 ELAVL1 ENAH ERGIC1 ERRFI1 ETV3 FAM110B FAM184B
FAM81A FAM8A1 FBXO33 FEM1A FGD4 FOXA2 FOXC1 FOXK1 FOXP1 FRMD6 FZD3 GABRA4 GASK1B GBP4 GIPC2 GLTP GNA13 GNL1 GPR137B GZF1 HGSNAT HIF3A HIPK1 HLCS HLTF
HMBOX1 HOMER3 HPD HYCC2 IFT70A IGLON5 IL11 IL17RA IL2RG INKA2 IRX4 ITGAX ITPK1 ITPKB JADE1 KCNA1 KIAA1549 KITLG KLHL11 KRT84 KRTAP5-8 L3MBTL4 LEKR1 LIMD1 LINC03040
LITAF LRATD2 LRRC15 LRRTM4 LYPD5 LYSMD4 MAP9 MAPK9 MAVS MCUR1 MECP2 MEFV METTL21A MNS1 MRPL30 MS4A1 MTRF1L MYOM3 MYOT NAA38 NCS1 NEK5 NET1 NETO1 NFAM1
NFASC NFYA NLN NSF NTM OSBPL7 P2RY2 PABIR2 PARP8 PATJ PCDHB7 PDE5A PDK3 PDZD2 PGAP1 PKN2 PLAAT5 PLAC4 PLAGL2 PLXNA4 POLR2E POTEM POU4F1 PPP1CC PRKAA2
PRKAR1A PSKH1 PTBP1 PTDSS1 PTGER3 PTPN18 PTPN21 PTPRN2 RAB22A RAD51AP1 RALBP1 RANBP2 RASAL2 RBFA RBM12 RBM15B RCOR1 RCOR3 RCSD1 RFLNB RFX6 RHOJ RIMBP2 RNF141 RORA
RPGR RPS6KA2 RSBN1 RTN3 SART3 SBSPON SEC31B SERINC5 SGCB SIGLEC8 SLAIN2 SLC24A4 SLC25A43 SLC26A7 SLC7A1 SLITRK4 SMAD2 SMCR8 SMIM15 SNRNP48 SNX29 SOX11 SPIN1 SPTA1 SREK1IP1
SSPN SSX1 SSX2 SSX2B SSX3 SSX4 SSX4B SSX5 SSX7 ST8SIA3 STARD7 STS STX11 STYK1 SYN3 TACR1 TBL1X TCF4 TCF7L2 TECPR2 TERF2 TEX28 TFDP2 TGFB2 THBS2
TMEM105 TMEM235 TMEM245 TMEM47 TMEM97 TMOD1 TMPRSS11A TNFRSF10D TNRC6A TOLLIP TOMM40 TOP1 TPCN2 TRAK1 TRAK2 TRIM58 TUT7 USP47 USP48 VAPB VMA21 VPS37A VSIG10 YTHDF1 YY1AP1
ZBED10P ZBTB43 ZBTB6 ZBTB8A ZC3HAV1 ZDHHC5 ZFP3 ZFR ZNF208 ZNF480 ZNF875 ZRANB1

Gene list: hsa-miR-3610
